# imbalanced

Organism: Homo sapiens
Source: Harmonizome dataset GeneRIF Biological Term Annotations
Set type: biological term
Association: gene-biological term associations from literature-supported statements describing functions of genes
Measurement: association by literature curation

Genes (33):
- AHCYL1 (adenosylhomocysteinase like 1)
- ANXA8 (annexin A8)
- APOE (apolipoprotein E)
- CPEB1 (cytoplasmic polyadenylation element binding protein 1)
- CST3 (cystatin C)
- CTSB (cathepsin B)
- CYBA (cytochrome b-245 alpha chain)
- DUSP1 (dual specificity phosphatase 1)
- EPHX1 (epoxide hydrolase 1)
- ERAP1 (endoplasmic reticulum aminopeptidase 1)
- ERAP2 (endoplasmic reticulum aminopeptidase 2)
- FMR1 (fragile X messenger ribonucleoprotein 1)
- GSTP1 (glutathione S-transferase pi 1)
- HAVCR2 (hepatitis A virus cellular receptor 2)
- IFNG (interferon gamma)
- IL10 (interleukin 10)
- IL3 (interleukin 3)
- MAPK1 (mitogen-activated protein kinase 1)
- MAPK3 (mitogen-activated protein kinase 3)
- MIR128-1 (microRNA 128-1)
- MIR128-2 (microRNA 128-2)
- MIR17HG (miR-17-92a-1 cluster host gene)
- MMP9 (matrix metallopeptidase 9)
- NAV3 (neuron navigator 3)
- NOS2 (nitric oxide synthase 2)
- NOS3 (nitric oxide synthase 3)
- NOTCH2 (notch receptor 2)
- SEPTIN7 (septin 7)
- TBX21 (T-box transcription factor 21)
- TIMP1 (TIMP metallopeptidase inhibitor 1)
- TNF (tumor necrosis factor)
- TSHR (thyroid stimulating hormone receptor)
- VCP (valosin containing protein)
